GO term: dendritic tree
Species: Bos taurus
Database: Gene Ontology annotations
Description: The entire complement of dendrites for a neuron, consisting of each primary dendrite and all its branches.
Identifier: GO:0097447
Parent terms: is a neuron projection; part of somatodendritic compartment
Child terms with annotated genes: dendrite (323)
Aspect: cellular component
Further genes annotated only to more specific terms: 322
Evidence codes: ISS sequence or structural similarity

Genes annotated directly (1):
- ELOVL5 (ELOVL fatty acid elongase 5): located in, ISS
